GO term: clustering of voltage-gated potassium channels
Species: Mus musculus
Database: Gene Ontology annotations
Description: The process in which voltage-gated potassium channels become localized together in high densities. In animals, voltage-gated potassium (Kv) channels are clustered beneath the myelin sheath in regions immediately adjacent to paranodes, called juxtaparanodes, and along the inner mesaxon within the internode.
Identifier: GO:0045163
Synonyms: clustering of voltage gated potassium channels; clustering of voltage-dependent potassium channels; Kv channel clustering; voltage-gated potassium channel clustering
Parent terms: is a neuronal ion channel clustering
Aspect: biological process
Evidence codes: IDA direct assay; IEA electronic annotation; IMP mutant phenotype; ISO sequence orthology

Genes annotated directly (6):
- Cntn2 (contactin 2): involved in, IMP PMID:12963709
- Dlg2 (discs large MAGUK scaffold protein 2): involved in, IDA PMID:18509034; IMP (occurs in axon initial segment) PMID:18509034
- Kcnip2 (Kv channel-interacting protein 2): involved in, ISO
- Cntnap2 (contactin associated protein-like 2): involved in, IMP PMID:12963709; IMP (part of neuronal action potential; part of excitatory postsynaptic potential; occurs in pyramidal neuron; occurs in corpus callosum) PMID:29300891
- Kcnb1 (potassium voltage gated channel, Shab-related subfamily, member 1): involved in, ISO; IEA
- Akap5 (A kinase anchor protein 5): involved in, IDA PMID:27693258
